# 3-demethylubiquinone 3-O-methyltransferase activity

Organism: Caenorhabditis elegans
Source: Gene Ontology annotations
Aspect: molecular function
Evidence codes: IEA electronic annotation; IMP mutant phenotype

Catalysis of the reaction: a 3-demethylubiquinone + S-adenosyl-L-methionine = a ubiquinone + S-adenosyl-L-homocysteine.

Genes annotated directly (1):
- coq-3 (Ubiquinone biosynthesis O-methyltransferase, mitochondrial): enables, IMP PMID:22735617; IEA

Identifier: GO:0120537
Parent terms: is a O-methyltransferase activity; is a S-adenosylmethionine-dependent methyltransferase activity
